Set: aneurysm
Species: Mus musculus (genes given as human orthologs)
Database: Harmonizome dataset MPO Gene-Phenotype Associations
Description: Abnormal outpouching or sac-like dilatation in the wall of an atery, vein or the heart. (Human Phenotype Ontology, HP_0002617)
Link: http://www.informatics.jax.org/searches/Phat.cgi?id=MP:0003279
Set type: phenotype
Association: gene-phenotype associations from phenotyping studies of knockout mice
Measurement: association by various assays depending on phenotype

Genes (34):
- ADAM19 (ADAM metallopeptidase domain 19)
- APOE (apolipoprotein E)
- ATP7A (ATPase copper transporting alpha)
- CBS (cystathionine beta-synthase)
- COL1A1 (collagen type I alpha 1 chain)
- EFEMP2 (EGF-like fibulin extracellular matrix protein 2)
- FBN1 (fibrillin 1)
- GJA1 (gap junction protein alpha 1)
- HSPG2 (heparan sulfate proteoglycan 2)
- KLF15 (KLF transcription factor 15)
- KLF2 (KLF transcription factor 2)
- LAMC1 (laminin subunit gamma 1)
- LOX (lysyl oxidase)
- MMP9 (matrix metallopeptidase 9)
- MRTFB (myocardin related transcription factor B)
- MUS81 (MUS81 structure-specific endonuclease subunit)
- NKX2-5 (NK2 homeobox 5)
- NOS3 (nitric oxide synthase 3)
- NOTCH2 (notch receptor 2)
- NPHP3 (nephrocystin 3)
- NTF3 (neurotrophin 3)
- PARVA (parvin alpha)
- PDGFB (platelet derived growth factor subunit B)
- PDGFRB (platelet derived growth factor receptor beta)
- PKD1 (polycystin 1, transient receptor potential channel interacting)
- RUNX1 (RUNX family transcription factor 1)
- SGCB (sarcoglycan beta)
- SUFU (SUFU negative regulator of hedgehog signaling)
- TGFB2 (transforming growth factor beta 2)
- TGFBR1 (transforming growth factor beta receptor 1)
- TGFBR2 (transforming growth factor beta receptor 2)
- TIMP1 (TIMP metallopeptidase inhibitor 1)
- TIMP3 (TIMP metallopeptidase inhibitor 3)
- TSPAN12 (tetraspanin 12)
